# chondrodysplasia with joint dislocations gPAPP type

Organism: Rattus norvegicus
Source: Rat Genome Database disease ontology annotations
Evidence codes: ISO sequence orthology; ISS sequence or structural similarity

An osteochondrodysplasia characterized by prenatal onset of disproportionate short stature, shortening of the limbs, joint hyperlaxity and/or dislocations, micrognathia, cleft palate, brachydactyly, short metacarpals, supernumerary carpal ossification centers and dysmorphic facial features that has material basis in homozygous or compound heterozygous mutation in the IMPAD1 gene on chromosome 8q12.

Genes annotated directly (1):
- Bpnt2 (3'(2'), 5'-bisphosphate nucleotidase 2): ISO from OMIM; ISO from ClinVar PMID:25741868; ISS from MouseDO

Identifier: DOID:0112224
Synonyms: BPNT2-RELATED CONDITION; GPAPP deficiency
Parent terms: is a autosomal recessive disease; is a osteochondrodysplasia; is a Joint Instability
